Organism: Homo sapiens
Source: Harmonizome dataset HMDB Metabolites of Enzymes
Set type: metabolite
Association: protein-metabolite associations by manual literature curation
Measurement: association by literature curation

Genes (34):
PNLIP P4HB CEL CPT2 DGAT2 DGAT1 CPT1B PNPLA4 LIPA MTTP CES1 MOGAT3 APOA1 LIPG APOB MOGAT2 APOC3 LIPE PLB1 LPL SLC27A1 MOGAT1 APOE APOA4 PNLIPRP1
CETP PNPLA3 CPT1A CD36 APOA5 LIPF MGLL PNLIPRP2 LIPC

Gene set: TG(22:4(7Z,10Z,13Z,16Z)/20:2n6/20:4(8Z,11Z,14Z,17Z))
Link: http://www.hmdb.ca/metabolites/HMDB54797
